PFOCR Pathways 2023
Organism: Homo sapiens
Source: Enrichr
Each entry lists genes read from a pathway figure of a published paper.

BAD, TRADD, BAX, FADD, BID, MCL1 (PMC2597859 F1)
HRK, INS2, DAXX, CAD, FADD, MET, INS (PMC7396444 F4)
GSK3B, REN1, SMO, SUFU, PTCH1, REN, ITCH, NUMB (PMC2601665 F1)
ABCG8, STS, SULT2B1, ABCA1, FAS (PMC2603552 F10)
SOX3, IRX3, SOX1, SOX2, OLIG2, ISL1, SOX21, ISL2 (PMC2605486 F4)
SMAD4, CNTF, STAT3, SMAD1, LIF, LIFR, GFAP, TYR (PMC2605487 F2)
NQO1, GCLC, G6PD, PRX, G6PDX, GCLM (PMC2605641 F2)
ACE2, ADH5, NUP85, PES1, CSH1, ECE1, NRG1 (PMC3891587 F2)
RHOA, APC, CAT, ROR2, NLK (PMC2610122 F1)
CORT, NMB, GRP, BDNF, CRH, AVP, TNF (PMC2612083 F1)
ACLY, DLST, ASL, DLAT, NAGS, DLD, CIT, CS (PMC5337497 F3)
MC3R, ATRN, MC1R, MGRN1, MC4R, ATM, AGRP (PMC2612938 F2)
LRP1, TRADD, TRAF1, FADD, TRAF2, NGF (PMC8108589 F3)
RELA, XIAP, FAS, BAX, FADD, BID (PMC2615542 F2)
SIAH1, CDK2, CCNG1, PTEN, MDM2, MAPK14 (PMC2623309 F1)
SDC3, HTRA2, SDC1, CUL2, SDC2 (PMC2626169 F1)
BCL9, GSK3B, APC, WIF1, SALL4, LRP6, LRP5 (PMC2627788 F5)
NXF1, GLE1, RANBP1, NES, LRPPRC (PMC4061247 F3)
INS2, AKT1, AKT2, PTEN, PDK1, INS, SGK1 (PMC2630471 F5)
VWF, CHAD, CD47, CD36, CD44 (PMC2631022 F1)
NLRP3, IL18, PTMS, TLR4, SIRT3 (PMC6889001 F2)
INSR, TG, IRS1, IRS2, FAS, AKT2, FOXO1 (PMC2631308 F1)
CDS1, RAD51, DMC1, MUS81, SWI5 (PMC2633398 F9)
HEY2, HEY1, IDS, HES1, DLL4 (PMC6678403 F1)
BMP4, ALB, HNF4A, HGF, PROX1, AFP, FGF1, FGF2 (PMC2634254 F2)
SFRP5, BMP4, FGF8, FGF10, FGF2, FGF4 (PMC2634254 F4)
CPA3, KIT, TAL1, MITF, GATA3, THY1, GATA2, GATA1 (PMC2634812 F3)
NOTCH1, SPIB, ID2, PAX5, GATA3 (PMC2634812 F5)
APC, IFNG, CD80, CD28, OTC (PMC4733614 F4)
TLR2, IRAK1, TIFA, AJUBA, TLR4 (PMC2634968 F6)
IRS1, RHEB, IRS2, PTEN, TSC2, TSC1, IRS4 (PMC2635018 F1)
TSC2, ADIPOR1, TSC1, PDK1, APPL1, MTOR, RHOB (PMC2636986 F1)
CASP8, GSK3B, FAS, AKT1, CDK2, BAX, CASP3, TRAF2 (PMC3314677 F9)
SSB, PCNA, POLB, FEN1, POR, OGG1, PNKP, LIG3 (PMC2639036 F1)
IRS1, RPS6, PTEN, TSC2, TSC1, PDK1, MTOR (PMC2640319 F1)
SOX2, LHX2, SIX3, ZIC2, PAX6, OTX2 (PMC2641000 F4)
TXNIP, NLRP3, BAX, ATF6, ATF4 (PMC5569752 F1)
GARS1, ADSL, PRPS1, GMPS, GART (PMC2643067 F1)
CASP8, MAVS, CASP10, IRF3, FADD, TRAF3, TANK (PMC2643928 F1)
AR, AVP, ADO, AQP3, AQP4, AQP2 (PMC2643977 F4)
